ectodermal dysplasia and immunodeficiency 2
Xenopus laevis, Alliance of Genome Resources disease annotations

An ectodermal dysplasia and immunodeficiency that is characterized by variable features of ectodermal dysplasia (e.g., hypo/anhidrosis, sparse hair, tooth anomalies) and various immunologic and infectious phenotypes of differing severity and that has material basis in heterozygous mutation in the NFKBIA gene on chromosome 14q13.

Identifier: DOID:0081079
Synonyms: anhidrotic ectodermal dysplasia with immunodeficiency 2; anhidrotic ectodermal dysplasia with T-cell immunodeficiency, autosomal dominant; EDAID2; hypohidrotic ectodermal dysplasia with immunodeficiency 2; NFKBIA-RELATED DISORDER
Parent terms: is a autosomal dominant disease; is a ectodermal dysplasia and immune deficiency
Evidence codes: IEA electronic annotation

Associated genes (2):
- nfkbia.S (NFKB inhibitor alpha S homeolog): implicated via orthology, IEA based on NFKBIA (Hsa)
- nfkbia.L (NFKB inhibitor alpha L homeolog): implicated via orthology, IEA based on NFKBIA (Hsa)
